Organism: Mus musculus
Source: Mouse Genome Informatics, Mammalian Phenotype annotations of single-gene genotypes

Genes whose perturbation gives this phenotype (6):
- Inhba (inhibin beta-A): Inhba<tm1Zuk>/Inhba<+> PMID:20810712
- Mstn (myostatin): Mstn<lean>/Mstn<lean> PMID:19208906
- Plin1 (perilipin 1): Plin1<tm1Chan>/Plin1<tm1Chan> PMID:11101849
- Sgcb (sarcoglycan, beta (dystrophin-associated glycoprotein)): Sgcb<tm1Oza>/Sgcb<tm1Oza> PMID:10441321
- Syisl (Synpo2 intron sense-overlapping lncRNA): Syisl<em1Bzuo>/Syisl<em1Bzuo> PMID:30279181
- Tmem182 (transmembrane protein 182): Tmem182<em1Cya>/Tmem182<em1Cya> PMID:34427057

Phenotype: increased gastrocnemius weight
increase in the weight of the two-headed large muscle of the posterior portion of the lower hindleg, the most superficial of the calf muscles
Identifier: MP:0009421
Parent terms: is a abnormal gastrocnemius weight
